# NCI-H1048

Organism: Homo sapiens
Source: Harmonizome dataset COSMIC Cell Line Gene Mutation Profiles
Set type: cell line
Association: gene-cell line associations by mutation of gene in cell line
Measurement: gene mutation by data aggregation

disease: carcinoma; small cell lung cancer (lung primary) (Cell Line Ontology, CLO_0007979)

Genes (1083):
SLC12A1, SAAL1, PROX1, SPTA1, PCF11, MME, HDGF, STS, PTPRT, OGFR, DLD, CTCF, GPR6, SYNPO2, RNF113B, MYCBP, SPI1, MIOX, CCDC144A, BCL9L, SEMA7A, ATP2B4, UBE2R2, PLEKHH2, PIR,
TMEM131, EPPK1, UBA5, CCDC149, SMAD7, DCHS2, VIPR2, KIF1B, ASTN2, MFSD12, RASGRP3, KCNK2, NOLC1, KCNC1, CTAGE1, TMEM132D, ZNF594, PNPLA1, HSPD1, SLC9A7, HEXD, SETD1A, NLRP6, NCAPD3, D2HGDH,
COL17A1, ADCYAP1, EHBP1L1, PCDHB7, SPDYE4, RIF1, FRMPD2, TMEM168, ADCY2, NSD2, NECTIN2, GOLGB1, KLHL31, MCAM, KLHL10, BRD9, CYP39A1, VPS26A, PSMC3IP, KIF27, IGSF3, PLEKHA6, OBSCN, AOC2, MYH14,
ACAP2, CRIPAK, CD5, ELP2, TUBB2A, CRIM1, FRMD1, GABRG3, REV3L, NINL, CCNE1, RYR1, HOXA3, KLHDC7A, CELSR2, INPP5E, GALNT6, P2RX7, PTCH2, IQCE, ITPRIP, SLC39A14, KDM6B, CCNE2, MTCL1,
PCDHGB4, AP3B2, MLC1, ARFGEF1, COL2A1, STAP1, CNOT12, C1S, XYLB, ITGB1, MUC2, MDN1, VCAN, SEC16A, DTX2, SORBS2, NRAS, NAT10, GABRR2, GRIK1, SCYL2, ASXL1, EDEM3, TAS2R5, ZNF546,
DLK2, SEMA4B, UGT3A1, RLF, OR2T12, CCDC141, SLC26A3, ITPRIPL1, USP8, ASXL2, CDS2, ZNF117, IL13RA1, P2RY1, ZNF285, FNDC1, BUB1B, XPNPEP2, UGT2A3, F2RL1, ACTL7B, NOTCH2, PLXNA4, OR14I1, PCNT,
SHLD2, S1PR4, RYR2, BCORL1, HTR3D, SOX6, GLB1, UPF2, WSCD2, FURIN, SH3PXD2B, SLC9B1, PRAM1, ZNF225, VPS13B, KLK11, ZNF878, RPRD2, CYP4A22, CCSER2, UGT1A5, FAT2, FUNDC2, INTS6, DDX55,
OR5B12, KNTC1, SLC3A2, VIRMA, KIAA1210, ITFG1, UNC13A, CCDC82, CASC3, GAREM2, VPS13C, SPRED3, TRIM29, CGA, CD248, VPS11, DGCR2, ABCA2, TARBP2, NAV2, ARHGAP23, FAM171A1, ARHGEF6, NNT, SLC47A2,
MAOB, DST, C5, ME3, ARHGEF33, RRP8, SEL1L2, GRIA1, TRIM8, ZDHHC17, ZNF404, PLEC, KIF3C, GRPR, LMBRD2, ASTN1, CLVS1, ATP7A, SLC46A1, KIF5B, GBGT1, SLC38A9, EZR, INTS12, QSER1,
PLXNB2, UBQLN1, ATP6V1E2, ANO7, VCX, KRT33B, CHD3, SLC4A1AP, FMNL3, DNAAF5, DYNC1H1, DLGAP1, SIDT1, PIK3CA, TFB2M, NTNG2, KDM5B, COL18A1, CRYGB, GSTZ1, EPB41L2, ADNP2, PELP1, ZNF214, ASAP2,
TONSL, GUCY2C, MS4A15, C2CD3, IFT122, SACS, KALRN, RUFY4, NFKB1, WDR33, MGAT5, MARVELD2, URB2, ANGPTL7, PLEKHS1, PSMD3, SORCS2, TICAM1, PHLDB2, MAP9, CACNA1H, MYO19, ZNF296, NUTM2D, KCNG1,
CHRNA1, DYNC2H1, SMARCA4, AKAP9, USP6NL, MUC16, ADCY6, SELENON, ZMYM2, FBXO42, COX10, ZNF689, INTS6L, WNK4, MTMR11, TRPM8, ZFP64, ZSWIM6, APOB, IL7R, ANKS1A, ZNF611, PCDHB5, MYADM, DNTT,
KLC2, FGA, GALNS, TRPM2, NEFH, EPB41, STK32B, GFRA2, SLC22A1, ECE1, FAM90A20, PPM1D, TRPM4, WWC1, PGBD5, GDNF, SMG6, PDZD7, CYFIP1, CEP131, OR52J3, GABRE, RIPK2, SPSB1, ADAM33,
MYH11, STON1, MAGED1, NUP214, SEPTIN1, TRPC7, SEBOX, ABLIM3, ZFAT, WRN, DNAJB13, GADD45GIP1, SKIC3, ABCD4, PLEK, KTI12, CLIP3, TENT4A, NUP133, RELB, PLA2G4E, E2F3, BEX1, TNFAIP8, VSTM5,
HLA-DRA, ZNF124, TGM1, FUT4, KCNS2, LDB2, STAB2, PSMB8, ADAMTS7, PLA2G2F, MROH7, CTTN, DISP2, LRIG1, SON, PRELID3B, H1-7, DNAH1, CCDC120, ZNF219, FASTKD5, RBM23, UBA6, OR4M2, EVL,
CNTN5, PPP1R12C, SH3KBP1, CEACAM21, WASF3, PSG6, AFF3, ZNF280A, MRPS2, BARX2, PCDHGB6, FOXB2, GPATCH3, METAP1, IFNL3, TP53, HERC2, SLC7A3, ARCN1, CREBBP, OR5T3, POFUT1, ANKRD36, SLC27A3, ZNF197,
RETSAT, POFUT3, GGNBP2, KNL1, MED1, SLC24A4, RIMKLA, GALNT16, RNF25, RASGRF1, NCKAP1, MTG2, VPS13D, AHNAK, INO80, SLC4A9, REC8, PTGER4, EMC9, SUN2, PNMA3, TRIM54, PRKCQ, KDM2B, RPGR,
ZNF425, THTPA, BAZ2B, NES, ZFAND1, TFIP11, RGL3, USP38, CASP3, TRIM45, PWP1, CNTNAP5, CLDN24, ZNF426, NLRP3, COPS6, ZNF234, DOCK6, ZFC3H1, GJC2, ALPK2, TMEM135, SIAH2, TAF5, LRRC7,
HSPG2, SYMPK, HJURP, DBNL, BRD3, KLHDC3, MAMDC4, DEFB121, MSC, PRDM5, CBLC, MACF1, ACP3, MSTO1, MRC1, PSG3, DCAF4L1, FOXRED2, CACNA1G, VWF, ABCB9, SV2B, SEMA4G, EDARADD, DOC2A,
PHKA1, SEPHS1, FAM131C, MEGF6, SLC7A14, MYO1A, MAF1, FBN2, KCTD1, CCDC159, LAMA4, CARD6, DMBT1, HYAL3, ZNF25, SLC9A4, TMEM132E, SUPT6H, GNRHR2, COG2, APOC2, ADAM21, VASH2, VILL, PIP5K1C,
H1-1, ESRP1, ANKRD30B, GGCX, RSPH9, ASNS, ADAM22, HAND2, PRPF4, EPC1, OR10Z1, NALCN, HRNR, ISLR, PNPLA7, MUC4, IFFO1, PLCH2, CDH3, ADGRE5, EXOSC5, ATXN7, ZNF268, KCNJ12, EHMT2,
SH2B1, SHOX2, RAP1GAP2, DOCK4, TRIOBP, ATP13A1, TMEM63B, DACT2, VPS13A, HOXA4, B4GALNT2, SYTL2, YBX2, ZNF518B, PDE4DIP, ROPN1L, ULK4, HIPK2, ZFP1, INSRR, CORO1A, TNFAIP6, CCDC144BP, ADH1B, DCAF12L1,
KIR3DL1, NAA25, CYP2A6, ZNF704, FAT4, REV1, LOXL4, ZNF512, CGNL1, HCFC1, SVEP1, THADA, ANK2, ANKRD13B, PDE6A, ARFGEF3, FAT3, TEX2, PHKA2, TRNT1, COL4A1, TNC, HPS4, SEC24D, CHI3L1,
EDEM2, ACSM5, RIMBP3, USP49, PEX2, MAPKAPK2, KMT2C, HMCN1, AP2A2, KMT2D, NCOR2, ATR, PPP2R5C, LAS1L, FOXD4L1, RAP1GDS1, PLXNB3, CCDC83, TEX14, ESPL1, CORIN, SMARCD1, CAMK1, CCDC14, DIP2A,
ZNF791, ZNF229, PPP1R3E, PSMD12, NLE1, LRRC8D, PLEKHA2, CACNA1E, IGHV1OR21-1, NPAS1, NQO2, RPS6KA3, CTNNA2, CEP70, CWF19L2, TEX264, ACO1, FAT1, NTRK1, CBR4, RGS3, SYK, SLC6A9, ZNF281, RC3H1,
CLEC14A, LMAN1, WBP1, XRCC6, GREB1L, JUP, SLC32A1, ADORA2A, ZBTB6, ADM2, PARM1, TLN1, LILRA6, CNN3, CCND3, BAIAP3, SDC1, DCP2, AFMID, RPP40, CFAP74, DAAM2, WHR1, DDX12P, PLCB4,
RHOBTB3, DCLRE1B, SLC4A5, SIMC1, ELAVL3, CA9, IGFL4, EMILIN3, TLK2, SAXO1, SLC25A27, ASH1L, IMPA1, RTN3, LRRIQ3, PLD1, ANO3, CLIP2, ZNF18, PRR14, NOBOX, FCN3, NID2, CR1, KANK1,
L3MBTL4, ANKRD49, KRTAP10-6, TNKS, CRYBG1, STIM2, LCN15, GCKR, PRKDC, PIP4K2C, AKR1A1, CUL4A, LRRK2, AGAP1, CST1, TNPO2, FBXO38, NME2P1, CLTC, FMN2, PRMT7, MVP, BIRC6, PPP1R18, ARHGEF10,
BCOR, NUP153, CLASRP, ANKRD17, ZNF345, SETD2, PRSS3, SLC26A9, UBE2D4, ZNF592, B4GALNT1, ZNF529, MEGF8, TACR2, TENT4B, XIRP2, OR3A3, TTC16, VCP, EYA4, SGSM3, CHST12, ETNK1, EYA2, AAMP,
KIDINS220, KLHL30, SLC10A4, SCAPER, MUC12, EVC, TGM7, KCNU1, FCER1A, KRTAP10-7, GPR149, MED12, ANO1, HEATR5A, HYDIN, LRRK1, ANKRD24, PSG8, KANK4, FRMD6, ZFHX3, ZNF658, ZNF385B, RHOA, SLC6A7,
ZNF569, SMYD4, RRP7A, CTBP2, FREM3, LTN1, BRMS1, STXBP6, NCAM2, TBCC, TMEM171, UTP20, PRSS53, FLNC, DRAM2, ZNF283, DHX16, FERMT1, SLITRK5, ARL9, LRIF1, ALMS1, UGT1A4, G6PD, MC5R,
EXOSC7, UNK, TJP1, VIT, VCL, NDUFS1, GRM2, ADGRA1, TUBGCP6, GOLGA8IP, ADD2, DOCK8, PRAG1, CNTN4, GRID2IP, SEC14L1, ZNF417, NUTM2A, SMC1B, CEP295, EXT2, ZC3H12A, EVPLL, DOCK2, PIAS2,
HPGDS, COL3A1, ANKS6, FAM135B, VCF2, COL22A1, CXCL11, SALL3, CTSF, REEP4, TTN, CASZ1, C2CD4A, LIG3, ZNF155, SRSF1, LPIN1, LRRD1, DLGAP3, ABLIM2, LEPR, EIF2AK1, CEACAM5, PTP4A3, ROM1,
SIPA1L3, NPEPPS, APBB2, UBE2G1, OR5C1, TRMT61B, ZMAT5, PLVAP, STON1-GTF2A1L, WDR37, EPHA5, ATL2, GORAB, SERPIND1, CEP152, OR5H15, CLCN7, COL11A1, XIRP1, GALNT9, MTDH, TRRAP, ATAD3A, ARMCX2, NAV1,
KTN1, FFAR3, POU4F1, UCK2, GLI1, PABPC4, NWD1, PPP4R3B, LRRIQ1, CDC42EP4, FBN1, SPEG, SPATA31F1, OTOG, RPS4XP21, SLC26A7, KCNK16, GTF2IRD1, KRT83, NCOA5, BCL2, IQGAP2, GNAS, SRGAP1, GABRQ,
PIGZ, KIAA1671, MAGEC3, DLG5, LRP6, CFAP44, ZNF490, AHDC1, EPB41L4A, LAMP3, SYCP2L, AMPD3, MXRA5, ADORA3, PPP1R7, ROBO1, BCL3, EVX1, ATG5, CHST9, BOC, TIAM2, PTCH1, CYP1A2, SMARCA5,
COXFA4L2, SACK1E, PRUNE2, PADI2, SLAIN2, CACNA1B, CDKN2AIP, DAP3, TIMM50, SIPA1L2, RAB11FIP5, DOLK, CECR2, ABHD4, DNM3, AMPH, IRF7, UBOX5, BMX, SLC44A5, SPATC1, SAFB, DET1, NLRC3, FREM1,
PKD1, ATP10D, CIT, CYB5R4, PPP1R14B, GLT1D1, RIPOR2, ARHGAP36, RTTN, LTA4H, OR5M9, RB1, MOGS, DOK4, MCTP2, SAMD4B, ZNF619, SLC4A2, CEP250, OR9G1, KCNJ2, ZNF335, DIAPH1, ZNF730, MUC19,
NECTIN4, HBS1L, EPHA6, FCHO1, CRYBG3, METTL25B, SZT2, CNTN6, CSF3R, CACHD1, ZFYVE16, TAF5L, ZNF79, PDPR, CD2BP2, MYO7A, FKBP1C, H2AZ1, TRIM67, MYO9B, VSNL1, SMTN, ANKRD36C, ARHGEF1, CACNB1,
E2F4, HPS6, POGZ, DNAH11, OR4K14, GYPC, XYLT2, AHNAK2, GADD45G, PAPPA, ADGRG2, TBC1D28, AQP7, GADD45B, KIR3DL2, FOXD4, WDR43, SYNE2, MAFG, RGL2, GNPTAB, USP26, ZKSCAN3, FGF6, ARHGAP26,
AHCY, NCKIPSD, HSPB6, SH2D3A, MSN, ECT2L, ACOD1, CLK1, ZNF217, ABCB11, ARHGEF18, KRT27, NEB, PKD2, GPHRA, FLG, PGLYRP4, OR51H1, GIGYF1, TOP2A, HECW1, BNC1, EP300, TRPV3, OR4C16,
ZNF540, KBTBD7, NPHP4, TRIO, CYP4F2, SFT2D1, DENND6B, SLC1A5, PKHD1, OR6Q1, RAD21, FLII, RNF103, PSME4, TPR, TBCB, SYT9, RAB1A, NAPRT, CTLA4, ZBED4, FAM161B, OR4A15, CSMD2, SRCAP,
ZNF707, DMD, PTPN2, OR4K15, GGT7, RNASEH2B, ZER1, ADSL, CEP72, HIVEP2, BRD7, LIMCH1, RBM47, LRBA, ZNF441, KRTAP10-12, CRELD2, PNPLA6, ZNF534, PLIN4, ITGA6, SCRIB, STOX2, SEMA3A, CCN2,
ZSCAN12, NAA38, GEMIN8, PLEKHM1, LRRC37A2, PDLIM5, MAPKBP1, DDX60
